# B-1 B cell homeostasis

Organism: Bos taurus
Source: Gene Ontology annotations
Aspect: biological process
Evidence codes: IEA electronic annotation

The process of regulating the proliferation and elimination of B cells of the B-1 subset such that the total number of B-1 B cells within a whole or part of an organism is stable over time in the absence of an outside stimulus. B-1 B cells are a distinct subset of B cells characterized as being CD5 positive, found predominantly in the peritoneum, pleural cavities, and spleen, and enriched for self-reactivity.

Genes annotated directly (1):
- TNFAIP3 (TNF alpha induced protein 3): involved in, IEA

Identifier: GO:0001922
Synonyms: B-1 B lymphocyte homeostasis; B-1 B-cell homeostasis; B-1 B-lymphocyte homeostasis
Parent terms: is a B cell homeostasis
